Organism: Macaca mulatta
Source: Gene Ontology annotations
Aspect: cellular component
Evidence codes: IBA biological aspect of ancestor

Genes annotated directly (1):
- LSM10 (LSM10, U7 small nuclear RNA associated): is active in, IBA

GO term: cytoplasmic U snRNP body
A focus in the cytoplasm that contains uridine-rich small nuclear ribonucleoproteins (U snRNPs) and essential snRNP assembly factors. These U bodies are invariably found in association with P bodies.
Identifier: GO:0071254
Synonyms: U body; U-body
Parent terms: is a cytoplasmic ribonucleoprotein granule
